Epileptic Seizures
Homo sapiens, Harmonizome dataset DisGeNET Gene-Phenotype Associations

Link: https://www.disgenet.org/browser/0/1/0/C4317109
Set type: phenotype
Association: gene-phenotype associations curated from genetic association studies
Measurement: genetic association by data aggregation from genome-wide association and other genetic association studies

Genes (243):
ABAT, ABCB1, ABCC2, ACAT1, ACHE, ACMSD, ADCYAP1, ADORA2A, ADRA1B, AGER, AGT, ALAD, ALB, ALDH5A1, ALG13, ALOX15, ALPL, AP3M2, APEX1, APOE, AQP4, ATP1A2, ATP1A3, ATP7A, BAD,
BCHE, BDNF, BRAF, CACNA1A, CACNB4, CALCA, CALHM1, CAT, CCK, CD36, CDKL5, CHAT, CHRM1, CHRNA3, CHRNA4, CHRNA5, CHRNA7, CHRNB4, CLU, CNNM2, CNP, CNR1, CNTNAP2, CPA1, CRH,
CRISP2, CSF2, CXCR2, CYP11A1, DNM1, DRD1, DRD2, DRD3, DUOX1, DUOX2, EEF2, EEF2K, EGFR, EGR1, EHMT2, ELFN1, EPM2A, EPO, ESR1, ESR2, EXOSC3, FAAH, FFAR1, FGF2, FOS,
FOXG1, FOXO4, GABBR1, GABPA, GABRA3, GABRA5, GAD1, GAD2, GAL, GAMT, GEMIN2, GHRL, GLUD2, GLUL, GNB3, GPHN, GRIA1, GRIA2, GRIA3, GRIK1, GRIK4, GRIN2A, GRIN2B, GRM3, GRM7,
HCN1, HMGB1, HSPA4, HSPB1, HSPB2, HSPB3, HSPB6, HSPBAP1, HTR1A, HTR1B, IDH1, IDH2, IFNB1, IL10, IL1B, IL6, IMPA1, INS, INSR, ISYNA1, JRK, KCNA2, KCNJ10, KCNJ11, KCNK3,
KCNQ2, KNG1, LAMC2, LEP, LETM1, LGI1, MAPK8IP3, MAPT, MECP2, MIB1, MOG, MOK, MPDZ, MT-CO2, MT3, MYD88, NAPA, NEUROD1, NFE2L2, NGF, NGFR, NHERF2, NOS1, NOS2, NPY,
NRP2, NUFIP2, OPHN1, OPRK1, OPRM1, OR2AG1, OTX1, OXT, PAM, PCMT1, PCP4, PDYN, PIGM, PIK3CA, PIK3CB, PIK3CD, PIK3CG, PLPPR1, PNKP, POLG, POMC, PPARG, PPP1CB, PRKCD, PRKG2,
PRL, PRSS55, PSEN1, PTGS2, PUM2, PVALB, RASGRF1, RBFOX1, REST, RHOT1, RPS27A, RUNX2, S100A10, SCAF11, SCN1A, SCN2A, SCN3A, SCN8A, SIGMAR1, SLC12A1, SLC12A2, SLC12A5, SLC12A6, SLC17A6, SLC17A7,
SLC18A2, SLC1A1, SLC1A2, SLC27A4, SLC2A1, SLC30A1, SLC6A1, SLC6A2, SLC7A11, SLC8A1, SLC8A3, SMG6, SMOX, SOD2, SPZ1, SRPX2, SST, SSTR2, STXBP1, SUCLA2, SV2A, SYN2, TBCD, TCF4, THBS1,
TLE5, TLR3, TLR4, TMEM25, TMX1, TRH, TSC1, TSC2, TUBA1A, TUBA1B, TUBB3, UBC, UBE3A, UBQLN1, UCHL1, UROD, WWOX, ZEB2
